Phenotype: resistance to chemicals: abnormal (methyl methanesulfonate)
Species: Saccharomyces cerevisiae S288C
Database: Saccharomyces Genome Database phenotype annotations
Parent terms: is a resistance to chemicals: abnormal

Genes whose perturbation gives this phenotype (3):
- KAP95 (karyopherin beta): overexpression, classical genetics, increased sensitivity to genotoxic stress induced by treatment with methyl methanesulfonate in a str PMID:42263676
- SCD5 (Scd5p): overexpression, classical genetics, increased sensitivity to genotoxic stress induced by treatment with methyl methanesulfonate in a str PMID:42263676
- YCK3 (casein kinase YCK3): overexpression, classical genetics, increased sensitivity to genotoxic stress induced by treatment with methyl methanesulfonate in a str PMID:42263676
